normal onset of protein localization to cell division site
Schizosaccharomyces pombe, PomBase single-locus phenotype annotations

A cell phenotype observed in the vegetative growth phase of the life cycle in which the localization of a protein to the site of cell division begins at the normal (i.e. indistinguishable from wild type) time relative to other cell cycle events.

Identifier: FYPO:0006008
Synonyms: normal onset of protein localisation to cell division site; normal onset of protein localization to cell division site during vegetative growth
Parent terms: is a normal protein localization during vegetative growth

Genes whose perturbation gives this phenotype (9):
- rgf3 (RhoGEF for Rho1, Rgf3): rgf3+ (wild_type, Knockdown, microscopy) PMID:37039135
- gef1 (RhoGEF for Cdc42 (Gef1)): gef1delta (deletion, microscopy) PMID:37039135; gef1delta (deletion, microscopy) PMID:26941334
- dss1 (proteasome regulatory particle lid subunit Dss1): dss1delta (deletion, microscopy) PMID:30355493
- rgf2 (RhoGEF for Rho1 Rgf2): rgf2delta (deletion, microscopy) PMID:37039135
- mid1 (anillin-related medial ring protein Mid1): mid1-9A (amino_acid_mutation, Not assayed or wild type, microscopy) PMID:30853434
- imp2 (F-BAR domain protein Imp2): imp2-11E (amino_acid_mutation, Not assayed or wild type, microscopy) PMID:34402513
- scd1 (RhoGEF Scd1): scd1delta (deletion, microscopy) PMID:26941334
- shk1 (PAK-like kinase Shk1): orb2-34 (unknown, Not assayed or wild type, microscopy) PMID:37039135
- rga5 (Rho-type GTPase-activating protein Rga5): rga5delta (deletion, microscopy) PMID:37039135
